microRNA set: negative regulation of protein localization to chromosome telomeric region
Species: Homo sapiens
Database: miEAA, miRPathDB GO Biological process mature

microRNAs (1):
hsa-miR-155-5p
